Relations of Homo sapiens CXCL13 in curated interaction databases, through Pathway Commons

CXCL13 interacts with ACKR4 (BIND/DIP/BioGRID/HPRD) [PMID 10706668]; CCL19 (HPRD) [PMID 15546958]; CCL2 (IntAct) [PMID 28381538]; CCL21 (HPRD) [PMID 15546958]; CCL28 (IntAct/BioGRID) [PMID 28381538]; CCL4 (BioGRID) [PMID 28381538]; CCL4L1 (IntAct/BioGRID) [PMID 28381538]; CCL4L2 (IntAct/BioGRID) [PMID 28381538]; CCR10 (HPRD) [PMID 10706668]; CDKN1A (BioGRID) [PMID 24027428]; CXCR3 (BioGRID/HPRD) [PMID 11554781]; CXCR5 (DIP/HPRD) [PMID 9463416, 9486651]; EEF1G (IntAct/BioGRID/HPRD) [PMID 16169070]; FGF2 (HPRD) [PMID 11708770]; FLT4 (IntAct/BioGRID) [PMID 35384245]; GRHL2 (IntAct) [PMID 33179750]; ONECUT1 (BIND) [PMID 14988562]; PF4V1 (IntAct/BioGRID) [PMID 28381538].